Organism: Xenopus laevis
Source: Alliance of Genome Resources disease annotations
Evidence codes: IEA electronic annotation

Associated genes (313):
- a4gnt.L: marker via orthology, IEA based on A4GNT (Hsa)
- abcc2.L: marker via orthology, IEA based on ABCC2 (Hsa)
- abcc3.L: marker via orthology, IEA based on ABCC3 (Hsa)
- abcc3.S: marker via orthology, IEA based on ABCC3 (Hsa)
- abcc5.L (ATP binding cassette subfamily C member 5 L homeolog): marker via orthology, IEA based on ABCC5 (Hsa)
- abo.2.L (ABO, alpha 1-3-N-acetylgalactosaminyltransferase and alpha 1-3-galactosyltransferase gene 2 L homeolog): implicated via orthology, IEA based on ABO (Hsa)
- abo.3.L: implicated via orthology, IEA based on ABO (Hsa)
- abo.4.L: implicated via orthology, IEA based on ABO (Hsa)
- abop.L: implicated via orthology, IEA based on ABO (Hsa)
- acvr1.L (activin A receptor type 1 L homeolog): marker via orthology, IEA based on ACVR1 (Hsa)
- acvr1.S: marker via orthology, IEA based on ACVR1 (Hsa)
- acvr1b.L: implicated via orthology, IEA based on ACVR1B (Hsa)
- acvr1b.S: implicated via orthology, IEA based on ACVR1B (Hsa)
- acvr2a.L (activin A receptor type 2A L homeolog): marker via orthology, IEA based on ACVR2A (Hsa)
- acvr2a.S: marker via orthology, IEA based on ACVR2A (Hsa)
- adam15.L: marker via orthology, IEA based on ADAM15 (Hsa)
- adam9.L: marker via orthology, IEA based on ADAM9 (Hsa)
- adam9.S: marker via orthology, IEA based on ADAM9 (Hsa)
- adgre5.L (adhesion G protein-coupled receptor E5 L homeolog): marker via orthology, IEA based on ADGRE5 (Hsa)
- adh1c.L: implicated via orthology, IEA based on ADH1C (Hsa)
- adh1c.S: implicated via orthology, IEA based on ADH1C (Hsa)
- adm.L: implicated via orthology, IEA based on ADM (Hsa)
- adm.S: implicated via orthology, IEA based on ADM (Hsa)
- agr2.L (anterior gradient 2, protein disulphide isomerase family member L homeolog): marker via orthology, IEA based on AGR2 (Hsa)
- agr2.S: marker via orthology, IEA based on AGR2 (Hsa)
- agtr2.L: marker via orthology, IEA based on AGTR2 (Hsa)
- ahr.L: marker via orthology, IEA based on AHR (Hsa)
- ahr.S: marker via orthology, IEA based on AHR (Hsa)
- akt1.L: marker via orthology, IEA based on AKT1 (Hsa) | implicated via orthology, IEA based on AKT1 (Hsa)
- akt1.S: implicated via orthology, IEA based on AKT1 (Hsa) | marker via orthology, IEA based on AKT1 (Hsa)
- alb.L: marker via orthology, IEA based on ALB (Hsa)
- alb.S: marker via orthology, IEA based on ALB (Hsa)
- aldh1a1.L: marker via orthology, IEA based on ALDH1A1 (Hsa)
- aldh1a1.S: marker via orthology, IEA based on ALDH1A1 (Hsa)
- aldh2.L: implicated via orthology, IEA based on ALDH2 (Hsa)
- alox5.L: marker via orthology, IEA based on ALOX5 (Hsa)
- alox5.S: marker via orthology, IEA based on ALOX5 (Hsa)
- anxa1.2.L: implicated via orthology, IEA based on ANXA1 (Hsa)
- anxa1.2.S: implicated via orthology, IEA based on ANXA1 (Hsa)
- anxa1.3.L: implicated via orthology, IEA based on ANXA1 (Hsa)
- anxa1.3.S: implicated via orthology, IEA based on ANXA1 (Hsa)
- anxa1.L: implicated via orthology, IEA based on ANXA1 (Hsa)
- anxa1.S: implicated via orthology, IEA based on ANXA1 (Hsa)
- apaf1.L (apoptotic peptidase activating factor 1 L homeolog): marker via orthology, IEA based on APAF1 (Hsa)
- apc.L: implicated via orthology, IEA based on APC (Hsa)
- apc.S (adenomatous polyposis coli S homeolog): implicated via orthology, IEA based on APC (Hsa)
- apoa1.L: marker via orthology, IEA based on APOA1 (Hsa)
- apoa1.S: marker via orthology, IEA based on APOA1 (Hsa)
- apoa4.L: marker via orthology, IEA based on APOA4 (Hsa)
- apoa4.S: marker via orthology, IEA based on APOA4 (Hsa)
- apoe.L: marker via orthology, IEA based on APOE (Hsa)
- apoe.S: marker via orthology, IEA based on APOE (Hsa)
- arpc1a.L: implicated via orthology, IEA based on ARPC1A (Hsa)
- arpc1a.S: implicated via orthology, IEA based on ARPC1A (Hsa)
- artn.L: marker via orthology, IEA based on ARTN (Hsa)
- artn.S: marker via orthology, IEA based on ARTN (Hsa)
- atm.L (ATM serine/threonine kinase L homeolog): implicated via orthology, IEA based on ATM (Hsa) | marker via orthology, IEA based on ATM (Hsa)
- atr.L: implicated via orthology, IEA based on ATR (Hsa)
- atrx.L: marker via orthology, IEA based on ATRX (Hsa)
- atrx.S: marker via orthology, IEA based on ATRX (Hsa)
- b3galt5.2.L: marker via orthology, IEA based on B3GALT5 (Hsa)
- b3galt5.2.S: marker via orthology, IEA based on B3GALT5 (Hsa)
- b3galt5.L: marker via orthology, IEA based on B3GALT5 (Hsa)
- b3galt5.S: marker via orthology, IEA based on B3GALT5 (Hsa)
- bag3.L: marker via orthology, IEA based on BAG3 (Hsa)
- bag3.S: marker via orthology, IEA based on BAG3 (Hsa)
- bag4.L: marker via orthology, IEA based on BAG4 (Hsa)
- bag4.S: marker via orthology, IEA based on BAG4 (Hsa)
- bmi1.L: marker via orthology, IEA based on BMI1 (Hsa)
- bmi1.S (BMI1 proto-oncogene, polycomb ring finger S homeolog): marker via orthology, IEA based on BMI1 (Hsa)
- braf.L: implicated via orthology, IEA based on BRAF (Hsa)
- braf.S: implicated via orthology, IEA based on BRAF (Hsa)
- brca1.L: implicated via orthology, IEA based on BRCA1 (Hsa)
- brca2.L: implicated via orthology, IEA based on BRCA2 (Hsa)
- bub1b.L: marker via orthology, IEA based on BUB1B (Hsa)
- cacybp.L: marker via orthology, IEA based on CACYBP (Hsa)
- cacybp.S (calcyclin binding protein S homeolog): marker via orthology, IEA based on CACYBP (Hsa)
- cap1.L: marker via orthology, IEA based on CAP1 (Hsa)
- cap1.S: marker via orthology, IEA based on CAP1 (Hsa)
- capn10.L: implicated via orthology, IEA based on CAPN10 (Hsa)
- casp8.L: implicated via orthology, IEA based on CASP8 (Hsa)
- casp9.S: implicated via orthology, IEA based on CASP9 (Hsa)
- cat.2.L: marker via orthology, IEA based on CAT (Hsa)
- cat.2.S: marker via orthology, IEA based on CAT (Hsa)
- cat.3.L: marker via orthology, IEA based on CAT (Hsa)
- cat.3.S (catalase, gene 3 S homeolog): marker via orthology, IEA based on CAT (Hsa)
- cat.L: marker via orthology, IEA based on CAT (Hsa)
- cbx7.L: marker via orthology, IEA based on CBX7 (Hsa)
- cbx7.S: marker via orthology, IEA based on CBX7 (Hsa)
- cckar.L (1.L): marker via orthology, IEA based on CCKAR (Hsa)
- cckar.S: marker via orthology, IEA based on CCKAR (Hsa)
- cckbr.L: implicated via orthology, IEA based on CCKBR (Hsa)
- cckbr.S: implicated via orthology, IEA based on CCKBR (Hsa)
- ccl20.L: marker via orthology, IEA based on CCL20 (Hsa)
- ccl20.S: marker via orthology, IEA based on CCL20 (Hsa)
- ccnd1.L: marker via orthology, IEA based on CCND1 (Hsa) | implicated via orthology, IEA based on CCND1 (Hsa)
- ccnd1.S: implicated via orthology, IEA based on CCND1 (Hsa) | marker via orthology, IEA based on CCND1 (Hsa)
- ccng1.L: implicated via orthology, IEA based on CCNG1 (Hsa)
- ccng1.S: implicated via orthology, IEA based on CCNG1 (Hsa)
- cdc42.L: marker via orthology, IEA based on CDC42 (Hsa)
- cdc42.S: marker via orthology, IEA based on CDC42 (Hsa)
- cdk4.S: marker via orthology, IEA based on CDK4 (Hsa)
- cftr.L: implicated via orthology, IEA based on CFTR (Hsa)
- cftr.S: implicated via orthology, IEA based on CFTR (Hsa)
- chek1.L (checkpoint kinase 1 L homeolog): implicated via orthology, IEA based on CHEK1 (Hsa)
- chek1.S: implicated via orthology, IEA based on CHEK1 (Hsa)
- cldn4.L (claudin 4 L homeolog): marker via orthology, IEA based on CLDN4 (Hsa)
- cldn4.S: marker via orthology, IEA based on CLDN4 (Hsa)
- cxcr4.L: marker via orthology, IEA based on CXCR4 (Hsa)
- cxcr4.S: marker via orthology, IEA based on CXCR4 (Hsa)
- cycs.L: implicated via orthology, IEA based on CYCS (Hsa)
- cycs.S: implicated via orthology, IEA based on CYCS (Hsa)
- cyp17a1.L: implicated via orthology, IEA based on CYP17A1 (Hsa)
- daxx.L: marker via orthology, IEA based on DAXX (Hsa)
- dnmt1.L: marker via orthology, IEA based on DNMT1 (Hsa)
- dnmt1.S: marker via orthology, IEA based on DNMT1 (Hsa)
- dpyd.L: implicated via orthology, IEA based on DPYD (Hsa) | marker via orthology, IEA based on DPYD (Hsa)
- egf.L: marker via orthology, IEA based on EGF (Hsa)
- egfr.L: implicated via orthology, IEA based on EGFR (Hsa)
- egfr.S: implicated via orthology, IEA based on EGFR (Hsa)
- eif4a3.S (eukaryotic translation initiation factor 4A3, gene 1 S homeolog): marker via orthology, IEA based on EIF4A3 (Hsa)
- eif4a3p.L: marker via orthology, IEA based on EIF4A3 (Hsa)
- epha3.L: implicated via orthology, IEA based on EPHA3 (Hsa)
- epha3.S: implicated via orthology, IEA based on EPHA3 (Hsa)
- ercc1.L: implicated via orthology, IEA based on ERCC1 (Hsa)
- ercc2.L: implicated via orthology, IEA based on ERCC2 (Hsa)
- ercc4.L: implicated via orthology, IEA based on ERCC4 (Hsa)
- fanca.L: implicated via orthology, IEA based on FANCA (Hsa)
- fancc.L: implicated via orthology, IEA based on FANCC (Hsa)
- fancg.S (FA complementation group G S homeolog): implicated via orthology, IEA based on FANCG (Hsa)
- faslg.L (Fas ligand L homeolog): implicated via orthology, IEA based on FASLG (Hsa) | marker via orthology, IEA based on FASLG (Hsa)
- faslg.S: implicated via orthology, IEA based on FASLG (Hsa) | marker via orthology, IEA based on FASLG (Hsa)
- fgf2.L: marker via orthology, IEA based on FGF2 (Hsa)
- fgf2.S: marker via orthology, IEA based on FGF2 (Hsa)
- fscn1.L: marker via orthology, IEA based on FSCN1 (Hsa)
- fscn1.S: marker via orthology, IEA based on FSCN1 (Hsa)
- gdnf.L: marker via orthology, IEA based on GDNF (Hsa)
- gdnf.S: marker via orthology, IEA based on GDNF (Hsa)
- gnas.L: marker via orthology, IEA based on GNAS (Hsa)
- gnas.S: marker via orthology, IEA based on GNAS (Hsa)
- gstp1.L: implicated via orthology, IEA based on GSTP1 (Hsa)
- hdac1.L: marker via orthology, IEA based on HDAC1 (Hsa)
- hdac1.S: marker via orthology, IEA based on HDAC1 (Hsa)
- hgf.L: marker via orthology, IEA based on HGF (Hsa)
- hgf.S: marker via orthology, IEA based on HGF (Hsa)
- hs3st2.L: implicated via orthology, IEA based on HS3ST2 (Hsa)
- hs3st2.S: implicated via orthology, IEA based on HS3ST2 (Hsa)
- hspb1.L: implicated via orthology, IEA based on HSPB1 (Hsa)
- hspb1.S: implicated via orthology, IEA based on HSPB1 (Hsa)
- ifng.L: marker via orthology, IEA based on IFNG (Hsa)
- ifng.S: marker via orthology, IEA based on IFNG (Hsa)
- igf1.L: implicated via orthology, IEA based on IGF1 (Hsa)
- igf1.S: implicated via orthology, IEA based on IGF1 (Hsa)
- igf1r.L: implicated via orthology, IEA based on IGF1R (Hsa)
- igf1r.S (insulin like growth factor 1 receptor S homeolog): implicated via orthology, IEA based on IGF1R (Hsa)
- il10.L (interleukin 10 L homeolog): marker via orthology, IEA based on IL10 (Hsa) | implicated via orthology, IEA based on IL10 (Hsa)
- il10.S: marker via orthology, IEA based on IL10 (Hsa) | implicated via orthology, IEA based on IL10 (Hsa)
- il13ra2.L: implicated via orthology, IEA based on IL13RA2 (Hsa)
- il13ra2.S: implicated via orthology, IEA based on IL13RA2 (Hsa)
- il1b.L: marker via orthology, IEA based on IL1B (Hsa) | implicated via orthology, IEA based on IL1B (Hsa)
- il1b.S: implicated via orthology, IEA based on IL1B (Hsa) | marker via orthology, IEA based on IL1B (Hsa)
- il4r.L: marker via orthology, IEA based on IL4R (Hsa)
- il4r.S: marker via orthology, IEA based on IL4R (Hsa)
- il6.L: marker via orthology, IEA based on IL6 (Hsa)
- il6.S: marker via orthology, IEA based on IL6 (Hsa)
- ilk.L: implicated via orthology, IEA based on ILK (Hsa)
- ilk.S: implicated via orthology, IEA based on ILK (Hsa)
- ins.L: implicated via orthology, IEA based on INS (Hsa)
- ins.S: implicated via orthology, IEA based on INS (Hsa)
- itga11.L: implicated via orthology, IEA based on ITGA11 (Hsa)
- itga11.S: implicated via orthology, IEA based on ITGA11 (Hsa)
- itga4.L: implicated via orthology, IEA based on ITGA4 (Hsa)
- itga4.S: implicated via orthology, IEA based on ITGA4 (Hsa)
- itga9.L: implicated via orthology, IEA based on ITGA9 (Hsa)
- kdr.L: implicated via orthology, IEA based on KDR (Hsa)
- kdr.S: implicated via orthology, IEA based on KDR (Hsa)
- krasl.L: implicated via orthology, IEA based on KRAS (Hsa)
- krasl.S: implicated via orthology, IEA based on KRAS (Hsa)
- l1cam.S: implicated via orthology, IEA based on L1CAM (Hsa)
- lig3.L: implicated via orthology, IEA based on LIG3 (Hsa)
- lig4.L: implicated via orthology, IEA based on LIG4 (Hsa)
- lum.L: marker via orthology, IEA based on LUM (Hsa)
- lum.S: marker via orthology, IEA based on LUM (Hsa)
- manf.L: implicated via orthology, IEA based on MANF (Hsa)
- manf.S: implicated via orthology, IEA based on MANF (Hsa)
- map2k4.L: implicated via orthology, IEA based on MAP2K4 (Hsa)
- map2k4.S: implicated via orthology, IEA based on MAP2K4 (Hsa)
- men1.L: implicated via orthology, IEA based on MEN1 (Hsa)
- met.L: marker via orthology, IEA based on MET (Hsa)
- met.S: marker via orthology, IEA based on MET (Hsa)
- mgat4a.L: marker via orthology, IEA based on MGAT4A (Hsa)
- mgat4a.S: marker via orthology, IEA based on MGAT4A (Hsa)
- mgmt.L: marker via orthology, IEA based on MGMT (Hsa)
- mgmt.S: marker via orthology, IEA based on MGMT (Hsa)
- mki67.L: marker via orthology, IEA based on MKI67 (Hsa) | implicated via orthology, IEA based on MKI67 (Hsa)
- mki67.S: implicated via orthology, IEA based on MKI67 (Hsa) | marker via orthology, IEA based on MKI67 (Hsa)
- mmp2.S (matrix metallopeptidase 2 S homeolog): marker via orthology, IEA based on MMP2 (Hsa)
- mmp9.2.L: marker via orthology, IEA based on MMP9 (Hsa)
- mmp9.2.S: marker via orthology, IEA based on MMP9 (Hsa)
- mmp9.S: marker via orthology, IEA based on MMP9 (Hsa)
- mpo.L: implicated via orthology, IEA based on MPO (Hsa)
- mpo.S: implicated via orthology, IEA based on MPO (Hsa)
- mtap.L: marker via orthology, IEA based on MTAP (Hsa)
- mthfr.L: implicated via orthology, IEA based on MTHFR (Hsa)
- mthfr.S: implicated via orthology, IEA based on MTHFR (Hsa)
- mtr.L: implicated via orthology, IEA based on MTR (Hsa)
- mtrr.L: implicated via orthology, IEA based on MTRR (Hsa)
- muc4.L: implicated via orthology, IEA based on MUC4 (Hsa) | marker via orthology, IEA based on MUC4 (Hsa)
- muc4.S: implicated via orthology, IEA based on MUC4 (Hsa) | marker via orthology, IEA based on MUC4 (Hsa)
- muc5ac.L: marker via orthology, IEA based on MUC5AC (Hsa)
- muc5ac.S: marker via orthology, IEA based on MUC5AC (Hsa)
- muc6.L: marker via orthology, IEA based on MUC6 (Hsa)
- nap1l1.L: implicated via orthology, IEA based on NAP1L1 (Hsa)
- nap1l1.S: implicated via orthology, IEA based on NAP1L1 (Hsa)
- ncam1.L: marker via orthology, IEA based on NCAM1 (Hsa) | implicated via orthology, IEA based on NCAM1 (Hsa)
- ncam1.S: marker via orthology, IEA based on NCAM1 (Hsa) | implicated via orthology, IEA based on NCAM1 (Hsa)
- ngfr.L (nerve growth factor receptor L homeolog): marker via orthology, IEA based on NGFR (Hsa)
- ngfr.S: marker via orthology, IEA based on NGFR (Hsa)
- nos2.L: marker via orthology, IEA based on NOS2 (Hsa)
- nos2.S (nitric oxide synthase 2 S homeolog): marker via orthology, IEA based on NOS2 (Hsa)
- ntrk1.L: marker via orthology, IEA based on NTRK1 (Hsa)
- ntrk1.S: marker via orthology, IEA based on NTRK1 (Hsa)
- nuf2.L: marker via orthology, IEA based on NUF2 (Hsa)
- nuf2.S (NDC80 kinetochore complex component NUF2 S homeolog): marker via orthology, IEA based on NUF2 (Hsa)
- ogg1.L: implicated via orthology, IEA based on OGG1 (Hsa)
- palb2.L: implicated via orthology, IEA based on PALB2 (Hsa)
- palb2.S (partner and localizer of BRCA2 S homeolog): implicated via orthology, IEA based on PALB2 (Hsa)
- palld.L: implicated via orthology, IEA based on PALLD (Hsa)
- palld.S: implicated via orthology, IEA based on PALLD (Hsa)
- pdgfra.L: marker via orthology, IEA based on PDGFRA (Hsa)
- pdgfra.S: marker via orthology, IEA based on PDGFRA (Hsa)
- pfn1.L: marker via orthology, IEA based on PFN1 (Hsa)
- pfn1.S: marker via orthology, IEA based on PFN1 (Hsa)
- polb.S: implicated via orthology, IEA based on POLB (Hsa)
- ppard.S: marker via orthology, IEA based on PPARD (Hsa)
- ptch1.L: marker via orthology, IEA based on PTCH1 (Hsa)
- ptch1.S: marker via orthology, IEA based on PTCH1 (Hsa)
- ptgs2.L: implicated via orthology, IEA based on PTGS2 (Hsa) | marker via orthology, IEA based on PTGS2 (Hsa)
- ptgs2.S: implicated via orthology, IEA based on PTGS2 (Hsa) | marker via orthology, IEA based on PTGS2 (Hsa)
- rabl3.L: implicated via orthology, IEA based on RABL3 (Hsa)
- rabl3.S: implicated via orthology, IEA based on RABL3 (Hsa)
- rad54l.S: implicated via orthology, IEA based on RAD54L (Hsa)
- rap1gap.L: marker via orthology, IEA based on RAP1GAP (Hsa)
- rap1gap.S: marker via orthology, IEA based on RAP1GAP (Hsa)
- recql.L: implicated via orthology, IEA based on RECQL (Hsa)
- rela.L: marker via orthology, IEA based on RELA (Hsa)
- rela.S (RELA proto-oncogene, NF-kB subunit S homeolog): marker via orthology, IEA based on RELA (Hsa)
- ret.L: marker via orthology, IEA based on RET (Hsa)
- ret.S: marker via orthology, IEA based on RET (Hsa)
- rrm2.2.L: implicated via orthology, IEA based on RRM2 (Hsa)
- rrm2.L: implicated via orthology, IEA based on RRM2 (Hsa)
- runx3.L (RUNX family transcription factor 3 L homeolog): implicated via orthology, IEA based on RUNX3 (Hsa)
- runx3.S: implicated via orthology, IEA based on RUNX3 (Hsa)
- rxra.L: implicated via orthology, IEA based on RXRA (Hsa)
- rxra.S (retinoid X receptor alpha S homeolog): implicated via orthology, IEA based on RXRA (Hsa)
- sel1l.L: implicated via orthology, IEA based on SEL1L (Hsa)
- sel1l.S: implicated via orthology, IEA based on SEL1L (Hsa)
- serpina1.L: marker via orthology, IEA based on SERPINA1 (Hsa)
- serpina1.S: marker via orthology, IEA based on SERPINA1 (Hsa)
- sf3b4.L: marker via orthology, IEA based on SF3B4 (Hsa)
- sf3b4.S: marker via orthology, IEA based on SF3B4 (Hsa)
- slco2b1.L: marker via orthology, IEA based on SLCO2B1 (Hsa)
- slco2b1.S: marker via orthology, IEA based on SLCO2B1 (Hsa)
- smad10.L: implicated via orthology, IEA based on SMAD4 (Hsa)
- smad10.S: implicated via orthology, IEA based on SMAD4 (Hsa)
- smad2.L (SMAD family member 2 L homeolog): marker via orthology, IEA based on SMAD2 (Hsa)
- smad2.S: marker via orthology, IEA based on SMAD2 (Hsa)
- smad3.L: implicated via orthology, IEA based on SMAD3 (Hsa)
- smad3.S: implicated via orthology, IEA based on SMAD3 (Hsa)
- smad4.L: implicated via orthology, IEA based on SMAD4 (Hsa)
- smad4.S: implicated via orthology, IEA based on SMAD4 (Hsa)
- smad7.L: marker via orthology, IEA based on SMAD7 (Hsa)
- smad7.S: marker via orthology, IEA based on SMAD7 (Hsa)
- smo.L: marker via orthology, IEA based on SMO (Hsa)
- smo.S (smoothened, frizzled class receptor S homeolog): marker via orthology, IEA based on SMO (Hsa)
- sncg.L: marker via orthology, IEA based on SNCG (Hsa)
- sncg.S: marker via orthology, IEA based on SNCG (Hsa)
- snw1.L: implicated via orthology, IEA based on SNW1 (Hsa)
- snw1.S: implicated via orthology, IEA based on SNW1 (Hsa)
- sod1.L: marker via orthology, IEA based on SOD1 (Hsa)
- sod1.S (superoxide dismutase 1 S homeolog): marker via orthology, IEA based on SOD1 (Hsa)
- sod2.L: marker via orthology, IEA based on SOD2 (Hsa) | implicated via orthology, IEA based on SOD2 (Hsa)
- sod2.S: implicated via orthology, IEA based on SOD2 (Hsa) | marker via orthology, IEA based on SOD2 (Hsa)
- stk11.L: implicated via orthology, IEA based on STK11 (Hsa)
- stk11.S (serine/threonine kinase 11 S homeolog): implicated via orthology, IEA based on STK11 (Hsa)
- tcf7l2.L: implicated via orthology, IEA based on TCF7L2 (Hsa)
- tcf7l2.S: implicated via orthology, IEA based on TCF7L2 (Hsa)
- tgfa.L: marker via orthology, IEA based on TGFA (Hsa)
- tgfa.S: marker via orthology, IEA based on TGFA (Hsa)
- tgfb1.L (transforming growth factor beta 1 L homeolog): marker via orthology, IEA based on TGFB1 (Hsa)
- tgfb1.S (transforming growth factor beta 1 S homeolog): marker via orthology, IEA based on TGFB1 (Hsa)
- tgfbr2.L: implicated via orthology, IEA based on TGFBR2 (Hsa) | marker via orthology, IEA based on TGFBR2 (Hsa)
- tgfbr2.S: marker via orthology, IEA based on TGFBR2 (Hsa) | implicated via orthology, IEA based on TGFBR2 (Hsa)
- thbs1.L: implicated via orthology, IEA based on THBS1 (Hsa) | marker via orthology, IEA based on THBS1 (Hsa)
- thbs1.S: marker via orthology, IEA based on THBS1 (Hsa) | implicated via orthology, IEA based on THBS1 (Hsa)
- tp53.L: implicated via orthology, IEA based on TP53 (Hsa)
- tp53.S: implicated via orthology, IEA based on TP53 (Hsa)
- tymp.L: implicated via orthology, IEA based on TYMP (Hsa)
- uck2.L: marker via orthology, IEA based on UCK2 (Hsa)
- uck2.S (uridine-cytidine kinase 2 S homeolog): marker via orthology, IEA based on UCK2 (Hsa)
- vcam1.L: marker via orthology, IEA based on VCAM1 (Hsa)
- vcam1.S: marker via orthology, IEA based on VCAM1 (Hsa)
- vhl.L: implicated via orthology, IEA based on VHL (Hsa)
- vhl.S: implicated via orthology, IEA based on VHL (Hsa)
- wnt9a.L: implicated via orthology, IEA based on WNT9A (Hsa)
- wnt9a.S: implicated via orthology, IEA based on WNT9A (Hsa)
- xpc.L: implicated via orthology, IEA based on XPC (Hsa)
- xpo1.L: marker via orthology, IEA based on XPO1 (Hsa)
- xpo1.S: marker via orthology, IEA based on XPO1 (Hsa)
- xrcc1.L: implicated via orthology, IEA based on XRCC1 (Hsa)
- xrcc1.S (X-ray repair complementing defective repair in Chinese hamster cells 1 S homeolog): implicated via orthology, IEA based on XRCC1 (Hsa)
- xrcc2.S: implicated via orthology, IEA based on XRCC2 (Hsa)
- xrcc3.L: implicated via orthology, IEA based on XRCC3 (Hsa)

Further genes annotated to more specific terms (95):
raf1.L, anxa2.S, cdk6.S, pik3cg.L, mdm2.L, jak1.L, akr7a2.S, tgfb2.L, cd59.L, ptprb.L, tsc2.L, pax6.S, rac1.L, e2f1.L, gstt1.L, btc.L, tgfb2.S, pms1.S, plat.L, fubp1.S, heatr1.S, cd40.L, rala.L, mapk10.L, cdkn1a.L,
slc2a2.L, map2k1.L, apoc1.L, pax6.L, pld1.S, mapk10.S, ptprb.S, anxa5.S, mapk8.L, ace2.L, ace2.S, pik3r2.L, tgfbr1.S, akr7a2.L, foxm1.S, sstr4.S, mdm2.S, adgrb1.L, myc.S, tmprss3.L, ptprm.S, ntrk3.S, anxa5.L, kdm2b.L, btc.S,
pld1.L, vegfd.L, vegfc.S, tsc2.S, mapk1.L, ace.L, anxa2.L, got1.S, hspa8.L, cdkn1a.S, vnn2.L, e2f1.S, vegfc.L, ntrk3.L, myc.L, sstr4.L, pik3r2.S, fubp1.L, ptprm.L, nfkb1.L, glipr2.L, kdm2b.S, map2k1.S, jak1.S, mcm7.L,
nfkb1.S, raf1.S, ralbp1.S, mapk8.S, pik3cg.S, slc2a2.S, ralbp1.L, hrg.L, adgrb1.S, calr.S, tgfbr1.L, mcm7.S, cdk6.L, rnf2.L, foxm1p.L, mapk1.S, cd40.S, calr.L, glipr2.S, rnf2.S

Disease: pancreatic cancer
An endocrine gland cancer located in the pancreas.
Identifier: DOID:1793
Synonyms: cancer of pancreas; cancer of the pancreas; malignant neoplasm of body of pancreas; malignant neoplasm of head of pancreas; malignant neoplasm of tail of pancreas; pancreas cancer
Parent terms: is a endocrine gland cancer; is a Pancreatic Neoplasms
Child terms with annotated genes: malignant exocrine pancreas neoplasm (175); pancreatic endocrine carcinoma (14); islet cell tumor (19); non-functioning pancreatic endocrine tumor (3)
